# IGF2R

Organism: Homo sapiens
Source: Harmonizome dataset Pathway Commons Protein-Protein Interactions
Set type: interacting protein
Association: protein-protein associations from low-throughput or high-throughput protein-protein interaction data
Measurement: association by data aggregation

insulin-like growth factor 2 receptor. This gene encodes a receptor for both insulin-like growth factor 2 and mannose 6-phosphate, although the binding sites for either are located on different segments of the receptor. This receptor functions in the intracellular trafficking of lysosomal enzymes, the activation of transforming growth factor beta, and the degradation of insulin-like growth factor 2. While the related mouse gene shows exclusive expression from the maternal allele, imprinting of the human gene appears to be polymorphic, with only a minority of individuals showing expression from the maternal allele. [provided by RefSeq, Apr 2013] (NCBI Entrez Gene Database, 3482)

Genes (888):
A2M, AARS1, ABCD3, ABCE1, ABCF1, ACACA, ACADM, ACAT1, ACLY, ACO2, ACOT13, ACP1, ACP2, ACSM3, ACTBL2, ACTC1, ACTN4, ACTR2, ACTR3, ADAMTSL4, ADGRE5, ADNP, AFDN, AFG3L2, AGA,
AGFG1, AHNAK, AIMP2, AK2, AKR1C1, AKR7A2, ALDH18A1, ALDH1B1, ALDH3A2, ALDOA, ALYREF, AMBRA1, ANKHD1, ANKRD17, ANP32B, ANXA1, ANXA2, AP2A1, AP2A2, AP2B1, AP2M1, AP2S1, APMAP, APOBEC3C, APOE,
APRT, ARCN1, ARF5, ARF6, ARHGEF1, ARL2, ARPC3, ARPC4, ASAH1, ASNS, ATAD3A, ATP1B3, ATP5F1A, ATP5F1B, ATP5F1C, ATP5ME, ATP5PO, ATP6AP1, ATP6V1B2, ATXN1, ATXN2L, BAG2, BAG6, BLVRB, BMP2K,
BOLA2, BROX, BSG, BTD, BTN2A1, BUB3, BYSL, BZW2, C1QBP, CACYBP, CAD, CAND1, CAP1, CAPN1, CAPNS1, CAPRIN1, CAPZA1, CAPZB, CBL, CBX3, CCAR1, CCT2, CCT3, CCT4, CCT5,
CCT6A, CCT7, CCT8, CD109, CD276, CD2AP, CD36, CD44, CDK1, CELF2, CFL1, CHCHD3, CHD4, CHMP2A, CHMP4B, CIRBP, CKAP4, CKAP5, CLIC1, CLIC2, CLIC5, CLN5, CLNS1A, CLPTM1, CLTA,
CLTB, CLTC, CLU, CNBP, CNN2, CNOT1, COASY, COL5A1, COLGALT1, COMT, COPA, COPB1, COPE, CORO1B, CORO1C, CPNE1, CPSF6, CPSF7, CREG1, CRKL, CRTAP, CSE1L, CSNK1A1, CSNK2A1, CSNK2B,
CTSD, CTSH, DAB2, DARS1, DAZAP1, DBN1, DDOST, DDX1, DDX17, DDX18, DDX21, DDX39B, DDX3X, DDX42, DDX47, DDX5, DDX6, DECR1, DHX15, DHX16, DHX30, DIAPH1, DIMT1, DLD, DNAJB1,
DNAJC6, DNAJC7, DNASE2, DNM2, DNMT1, DPP7, DRG1, DSG1, DYNC1H1, DYNC2H1, EBNA1BP2, ECE1, ECPAS, EDC4, EEA1, EEF1B2, EEF1D, EEF1E1, EEF2, EFTUD2, EIF2S1, EIF2S3, EIF3A, EIF3B, EIF3C,
EIF3D, EIF3E, EIF3F, EIF3I, EIF3K, EIF3L, EIF4A1, EIF4A3, EIF4E, EIF4G1, EIF4G2, EIF4H, EIF5, EIF5B, ELAVL1, EMC1, EMD, EMG1, ENO1, EPB41, EPN1, EPRS1, EPS15, EPS15L1, ERLIN1,
ERLIN2, ERO1A, ESD, ESYT1, ESYT2, ETF1, EYS, FARSB, FASN, FAU, FBL, FBN1, FBXO6, FDFT1, FEN1, FERMT3, FKBP10, FKBP4, FKBP9, FLNA, FLNB, FLNC, FLOT1, FLOT2, FN1,
FOLR1, FSCN1, FUBP1, FUBP3, FUS, G3BP1, G6PD, GAA, GALE, GALK1, GANAB, GAPDH, GAR1, GART, GBA1, GCN1, GDI2, GGA1, GGA2, GGA3, GLMP, GLRX3, GLUD1, GMPS, GNAI3,
GNB1L, GNB2, GNS, GOLGA7, GP1BB, GRB2, GSTK1, GSTO1, GSTP1, GTF2B, GTPBP4, GUSB, GZMB, H1-10, H1-4, H1-5, H2AC1, H2AZ2, H2BC11, H2BC12L, H2BC13, H3-4, H4C6, HADHA, HBA2,
HBE1, HBG1, HBG2, HBZ, HDAC1, HEATR1, HEXA, HIP1, HIP1R, HK2, HMGA1, HMGB1, HMGB2, HNRNPA0, HNRNPA1, HNRNPA2B1, HNRNPA3, HNRNPAB, HNRNPC, HNRNPD, HNRNPDL, HNRNPF, HNRNPH1, HNRNPH2, HNRNPH3,
HNRNPK, HNRNPL, HNRNPM, HNRNPR, HNRNPU, HP1BP3, HSD17B10, HSP90AA1, HSP90AB1, HSPA13, HSPA1B, HSPA5, HSPA8, HSPA9, HSPB1, HSPD1, HSPE1, HSPG2, HUWE1, HYOU1, IARS1, IDI1, IGF2, IGF2BP1, IGF2BP2,
IGF2BP3, IGHG1, ILF3, ILK, IMMT, IMPDH2, INPPL1, IPO4, IPO5, IPO7, IQGAP1, IRS1, IRS2, IRS4, IST1, ITGA3, ITGA4, ITGA5, ITGAV, ITGB1, ITSN2, KANK2, KARS1, KHSRP, KIDINS220,
KIF2C, KPNA2, KPNB1, KRT1, KRT10, KRT16, KRT18, KRT19, KRT2, KRT31, KRT5, KRT6A, KRT8, KRT9, L1CAM, LAMA5, LAMC1, LAMP1, LAMP2, LARP1, LARS1, LASP1, LCP1, LDHA, LDHB,
LGALS1, LGALS3BP, LMNA, LMNB1, LNPEP, LONP1, LRBA, LRPPRC, LRRC59, LSM12, LSM3, LUC7L, LYPLA1, LYPLA2, M6PR, MACF1, MACROD1, MACROH2A1, MAN2B1, MAP4, MAPK1, MAPRE1, MARCKS, MARS1, MATR3,
MBNL1, MCM2, MCM3, MCM4, MCM5, MCM6, MCM7, MDH2, MDN1, MEMO1, MIF, MPP1, MRPL13, MRPL19, MRPL43, MRPS23, MRPS28, MRPS34, MRPS6, MRTO4, MSN, MTHFD1, MTHFD1L, MTREX, MYBBP1A,
MYH10, MYH9, MYL12B, MYL4, MYL6, MYO18A, NAA15, NAA38, NACA, NAPA, NAPG, NARS1, NAT10, NCBP1, NCEH1, NCSTN, NDUFA2, NDUFA5, NDUFA9, NDUFS1, NDUFS3, NDUFV2, NECAP2, NHP2, NOMO1,
NONO, NOP56, NOP58, NPC1, NPM1, NQO1, NSUN2, NTPCR, NUCLEOLIN, NUDC, NUDT21, NUP155, NUP205, NUP210, NUP214, NUP93, OLA1, P3H1, P4HA1, P4HTM, PA2G4, PABPC1, PABPC4, PACS1, PAFAH1B2,
PAFAH1B3, PAICS, PARP1, PCBP1, PCBP2, PCM1, PCMT1, PCNA, PCYOX1, PDAP1, PDCD10, PDCD5, PDCD6, PDCD6IP, PDHA1, PDHB, PDIA6, PDLIM5, PELP1, PES1, PFDN2, PFKL, PFKP, PFN1, PGAM5,
PGK1, PHB1, PHB2, PHF5A, PHGDH, PI4KA, PICALM, PIGR, PIGS, PIGT, PIK3R2, PIN1, PKM, PLA2G15, PLAU, PLAUR, PLEC, PLIN3, PLOD1, PLOD2, PLOD3, PLXNB2, PMVK, PNP, PODXL2,
POFUT4, POLR1C, POLR2C, PPA1, PPIA, PPID, PPIH, PPIL1, PPP1CA, PPP1CB, PPP1CC, PPP2CA, PPP2R1A, PPT1, PRDX1, PRDX2, PRDX3, PRDX6, PRKCB, PRKDC, PRMT1, PRMT5, PRPF19, PRPF3, PRPF4,
PRPF8, PRPS2, PRRC2C, PSAP, PSMA1, PSMA2, PSMA3, PSMA4, PSMA5, PSMA6, PSMA7, PSMB1, PSMB2, PSMB3, PSMB5, PSMB6, PSMC5, PSMC6, PSMD11, PSMD12, PSMD13, PSMD2, PSMD9, PSME3, PSMG1,
PSMG2, PTBP1, PTGES3, PTPN11, PTPN23, PUF60, PUM1, PYCR1, QARS, QKI, RAB10, RAB11B, RAB35, RAB5C, RAB7A, RAC1, RAC2, RACK1, RAE1, RALY, RAN, RANBP1, RAP1B, RAP2B, RARS1,
RAVER1, RBBP4, RBM12, RBM14, RBM3, RBM4, RBMX, RCC1, RCC2, RFC4, RNH1, RPA1, RPA2, RPL10, RPL10A, RPL11, RPL12, RPL13, RPL13A, RPL14, RPL15, RPL17, RPL18, RPL18A, RPL19,
RPL21, RPL22, RPL23, RPL23A, RPL24, RPL26, RPL27A, RPL28, RPL29, RPL30, RPL31, RPL32, RPL35, RPL36, RPL38, RPL4, RPL5, RPL6, RPL7, RPL7A, RPL8, RPLP0, RPLP2, RPN1, RPS10,
RPS11, RPS13, RPS14, RPS15, RPS15A, RPS16, RPS18, RPS19, RPS2, RPS20, RPS21, RPS23, RPS24, RPS25, RPS26, RPS27, RPS28, RPS3, RPS3A, RPS4X, RPS5, RPS6, RPS7, RPS8, RPS9,
RPSA, RSL1D1, RSU1, RTCB, RTRAF, RUVBL2, S100A7, S100A8, SAR1A, SAR1B, SART3, SCAP, SCARB1, SCARB2, SCRIB, SDCBP, SDHA, SDHB, SEC22B, SEC23B, SEC24C, SEC31A, SEC61B, SEL1L, SEPTIN2,
SEPTIN7, SEPTIN9, SERINC1, SERPINA1, SET, SETD3, SF1, SF3A3, SF3B1, SF3B3, SFPQ, SGSH, SIAE, SIPA1, SIRT7, SLC1A5, SLC25A1, SLC25A13, SLC25A5, SLC2A1, SLC3A2, SLIRP, SMAP2, SMARCA4, SMARCA5,
SMCHD1, SNAP23, SND1, SNRNP200, SNRNP70, SNRPA, SNRPA1, SNRPB, SNRPD1, SNRPD2, SNRPD3, SNRPE, SNRPF, SNU13, SNX3, SPTBN1, SRI, SRM, SRP14, SRP9, SRPRB, SRSF1, SRSF3, SRSF6, SRSF9,
SSB, SSBP1, SSR1, SSRP1, ST13, STAT5B, STIP1, STMN1, STOM, STON2, STT3A, STT3B, STX4, STXBP3, SUB1, SUMF1, SUN2, SUPT5H, SYK, SYNCRIP, TAF1, TAGLN2, TARDBP, TARS1, TBC1D15,
TCERG1, TCP1, TFAM, TFRC, TGM2, TGOLN2, TIA1, TIAL1, TIMM10B, TK1, TKT, TLN1, TM9SF4, TMPO, TMX3, TNPO1, TOMM34, TOP1, TOP2A, TPBG, TPM3, TPP1, TPR, TRAF6, TRAP1,
TREML2, TRIM28, TSPEAR, TTC9C, TTLL12, TUBA1A, TUBB, TUBB4A, TUBB4B, TUBB6, TUFM, TXN, TXNDC15, TYMS, U2AF1, U2AF2, UBAP2L, UBC, UBE2L3, UBE2M, UBE2N, UBL5, UCK2, UMPS, UPF1,
USF1, USF2, USP15, USP39, USP50, UTP18, VAMP8, VAPA, VARS1, VASP, VCAM1, VCL, VCP, VDAC1, VDAC2, VIM, VPS26A, VPS28, VPS35, VPS37C, VTA1, WDR36, XPO1, XPO5, XRCC5,
XRCC6, YARS1, YBX1, YES1, YTHDF2, YWHAB, YWHAE, YWHAG, YWHAH, YWHAQ, YWHAZ, ZW10, ZYX

Link: http://www.ncbi.nlm.nih.gov/gene/3482
